ALPK1 signaling pathway
Rattus norvegicus, Reactome, Enrichment Map gene sets

Identifier: R-RNO-9645460.1
Note: members projected from human orthologs

Genes (11):
- Alpk1 (alpha-kinase 1)
- Map3k7 (mitogen activated protein kinase kinase kinase 7)
- Rps27a (ribosomal protein S27a)
- Tab1 (TGF-beta activated kinase 1/MAP3K7 binding protein 1)
- Tab2 (TGF-beta activated kinase 1/MAP3K7 binding protein 2)
- Tab3 (TGF-beta activated kinase 1 (MAP3K7) binding protein 3)
- Tifa (TRAF-interacting protein with forkhead-associated domain)
- Traf6 (TNF receptor associated factor 6)
- Ubb (ubiquitin B)
- Ubbl1 (ubiquitin B like 1)
- Ubc (ubiquitin C)
